Disease: hemochromatosis
Species: Xenopus laevis
Database: Alliance of Genome Resources disease annotations
Description: A metal metabolism disorder characterized by the accumulation of iron in various organs of the body.
Identifier: DOID:2352
Synonyms: bronzed cirrhosis; bronze diabetes; Familial Hemochromatoses; Familial Hemochromatosis; Genetic Hemochromatoses; Genetic Hemochromatosis
Parent terms: is a metal metabolism disorder; is a Iron Overload
Child terms with annotated genes: hemochromatosis type 4 (2); hemochromatosis type 1 (2); hemochromatosis type 5 (2); hemochromatosis type 2 (4)
Evidence codes: IEA electronic annotation

Associated genes (8):
- hamp.S (hepcidin 1 S homeolog): implicated via orthology, IEA based on HAMP (Hsa)
- hamp.L (hepcidin 1 L homeolog): implicated via orthology, IEA based on HAMP (Hsa)
- alas2.S (5'-aminolevulinate synthase 2 S homeolog): implicated via orthology, IEA based on ALAS2 (Hsa)
- alas2.L (5'-aminolevulinate synthase 2 L homeolog): implicated via orthology, IEA based on ALAS2 (Hsa)
- hjv.L (hemojuvelin BMP co-receptor L homeolog): implicated via orthology, IEA based on HJV (Hsa)
- hjv.S (hemojuvelin BMP co-receptor S homeolog): implicated via orthology, IEA based on HJV (Hsa)
- tnf.S (tumor necrosis factor S homeolog): implicated via orthology, IEA based on TNF (Hsa)
- tnf.L (tumor necrosis factor L homeolog): implicated via orthology, IEA based on TNF (Hsa)

Further genes annotated to more specific terms (6):
bmp2.L, bmp2.S, fth1.L, fth1.S, slc40a1.L, slc40a1.S
